TG(20:5(5Z,8Z,11Z,14Z,17Z)/18:4(6Z,9Z,12Z,15Z)/22:6(4Z,7Z,10Z,13Z,16Z,19Z))
Homo sapiens, Harmonizome dataset HMDB Metabolites of Enzymes

Link: http://www.hmdb.ca/metabolites/HMDB55783
Set type: metabolite
Association: protein-metabolite associations by manual literature curation
Measurement: association by literature curation

Genes (34):
PNPLA3, LIPC, PNLIPRP2, P4HB, PLB1, APOA4, CD36, MTTP, LIPE, CETP, PNPLA4, DGAT2, LIPF, MGLL, LIPA, LIPG, CPT2, MOGAT1, SLC27A1, APOC3, PNLIPRP1, CES1, MOGAT3, CPT1A, PNLIP,
APOE, APOA1, DGAT1, APOB, LPL, MOGAT2, CEL, CPT1B, APOA5
